layer 5 of PRh-Ect
Mus musculus, Enrichr library Allen Brain Atlas

Set type: genes expressed above or below the brain average in a brain structure
Resource: http://www.brain-map.org/

Up-regulated or higher (301):
Ssr4, Mthfsd, Anapc7, Strc, Mios, Nfia, Rhbdf1, Sars2, Arid4b, Vkorc1l1, Yipf3, Erap1, Cd6, Cldn9, Pdlim1, Klhdc2, Yme1l1, Plaat5, Ncoa2, Bmp8a, Sfrp4, Slc49a4, Ddx42, Ddx54, Lhfpl1,
Rpa2, Elk3, Pcf11, C6ORF141, Ssr2, Ash1l, P2ry6, Crk, Ap1g1, Nmur2, Bmal2, Wdr33, Os9, Cytl1, Slc17a5, Prpf38a, Ptf1a, Hoxd8, Mfsd11, Zbtb34, Nap1l3, Zc3h14, Tut1, Irf6, Cables1,
Podnl1, Ager, Tmem33, Angpt1, Tfpt, Sdk2, Ascc1, Efhd2, Irak1, Col5a1, Txndc15, Grpr, S1pr3, Cnot6, Rbm14, Srp14, Pawr, Aven, Ccdc138, Cd44, Zfp366, Polr1d, Mkln1, C16ORF92, Cobll1,
Nfatc3, Ptcra, Eci2, KIAA0226, Brd7, Glis1, S100a9, Abtb1, Ubash3a, ZNF280B, Kat14, Ckap2, Gpkow, Plaur, Lrit2, Slx4, Ift172, Riok3, Ankrd6, Lrrc32, Men1, Tent2, Casp7, Slc1a2, Usp24,
Ammecr1l, L3mbtl3, Gimap8, Zdhhc9, Alg6, Smg7, Top2b, P2rx7, Adam10, Polq, Polr3h, Rrm1, Lrwd1, Arhgap26, Fancd2, Mindy4, Syngr1, Lima1, Glod4, Zfp512, Ddx25, Cnnm3, Jam3, Myo9b, Atp13a1,
Aldh1b1, Wnt9a, Gosr1, Srms, Pik3r5, Kel, Chek1, Neil2, Rxfp1, Usp10, Cr1l, ZNF648, Cdh20, Ambra1, Prr15, Plekhm1, Adgrg2, Adamts4, Scn4a, Armc9, Sap18, Ralgapa1, Entpd1, Ccdc39, Dpy30,
Bnip3l, Rell1, Mcm7, Apbb1, Tmem9, Zfp523, Ferd3l, Angptl7, Hic1, Stmn4, Nfyb, Ppp1r10, ISY1-RAB43, Washc3, Spg7, MORC2, Coq4, Fndc3a, Pex11a, Rnf151, Mdfic, Nop56, Casp4, Tle4, Xab2,
Esrp1, Ccn2, Cd68, Ntf5, Ep300, Akirin1, Gng12, Polr1h, Sh3gl3, Eeig1, Wrap53, Barx2, Ppid, Phgdh, Ihh, Creb3, Trpc5, Fetub, Cenph, Septin1, Syt13, Cyp7a1, Rhbdl3, Irx6, Adam17,
Timm8b, Ints3, Patz1, Sec14l2, Prpf39, Pop4, Rbck1, Lyar, Cldn8, Sec16a, Mamstr, Flywch2, Ndst1, Ptrh2, Vps37a, Clk1, Ncoa5, Tas1r1, C4ORF33, Rnf130, Gtf2h4, Trpv6, Ubiad1, Ralbp1, Rgs3,
Ppef1, Clec1b, Gpr61, Ykt6, Ahrr, Nanos2, Sec22a, Dhrs1, Sp4, Snx5, Llgl2, Naa16, Tbc1d24, Thsd7b, Hsd17b6, Marchf4, Btbd9, Siglecg, Bysl, Mapk14, Slc35a4, Herc4, Nudt14, Or51i2, Fbf1,
Atp6v1e2, Tgfb3, Terf2ip, ZNF790, Dbt, Fancg, Cnrip1, Hnrnpc, Rai14, Rpl7l1, Baz2a, Selplg, Gmpr2, Slc30a7, Maco1, Slc30a4, Afg3l2, Thpo, Pou5f2, Stard6, Gata5, Spata24, Gtpbp1, Rbm39, Pcsk7,
Fbrs, Castor2, Adamts9, Ankrd42, F7, Zfp655, Slc4a10, Gpr21, Man2b1, Bmp4, Srp54a, Zcchc7, Dab2ip, Tarm1, Rbm19, Taf9, Gimap4, Birc2, Zfp652, Spink5, Bnip1, Gpd2, Ppwd1, Grm3, Dnaja1,
Rab20

Down-regulated or lower (300):
Acmsd, Acy3, Adam28, Adamdec1, Adamts6, Adat1, Adgrb3, Adgre5, Ahsg, Amacr, Ampd3, Ano1, Antkmt, Ap1s3, Ap2a1, Apool, Asb1, Asf1a, Atad5, Atp2c1, Avil, Batf3, Bhlhe23, Bpifa3, C15ORF26,
C16ORF52, C1galt1, C1qtnf3, C20ORF141, C5ORF46, C8ORF58, Cacna1c, Calr3, Capn9, Ccdc38, Ccl24, Ccnb2, Cd5l, Cd86, Cdk5r1, Cela1, Cep63, Cfd, Chaf1a, Chrm5, Chrna3, Clca2, Cldn10, Cma1, Cmklr2,
Cmpk2, Col4a5, Col6a6, Col8a2, Cox16, Crebzf, Cryba2, Csf2ra, Ctss, Cyp51, Ddb2, Ddx3x, Dgka, Dhrs13, Dhrs9, Dlec1, Dnmt3b, Dscc1, Dynlt2b, Dynlt5, Eif6, Enpp3, Exosc1, FAM127A, Fars2,
Fbxo28, Fbxo36, Fgg, Fibp, Fkbp9, Fpgs, Frrs1, Gask1a, Gbp6, Get4, Gjb5, Glb1l, Glp1r, Glra1, Gls, Gng7, Golgb1, Gp1ba, Gpha2, Gpx1, Gstcd, Gtpbp10, GZMH, H1f8, Hacl1,
Haus1, Haus4, Helq, Hepacam2, Hes3, Hsd17b2, Hyal4, Hydin, Ier3ip1, Ift70b, Igf2bp1, Il13ra1, Il36b, Il7, Immp2l, Impg2, Inca1, Izumo1, Kctd19, KIAA0040, Kirrel2, Klhl32, Klhl34, Krcc1, Krt4,
Kyat1, Lamp2, Lgals3bp, Liph, LOC100129924, LOC102723903, Loxl4, Lpo, Lrat, Lrrc20, Lrrc23, Lrrc30, Lrrc69, Ly6g6d, Lysmd3, Mael, Mapk6, Ebf3, Masp2, Mbl2, Med8, Mefv, Cblif, Mmp27, Mmp3,
Mob3b, Morn3, Mrps11, Ms4a7, Mtm1, Mtss1, Myh13, Napepld, Nckap5, Neurl2, Nfatc1, Nfib, Nr3c1, Nrip2, Nup58, Nxnl2, Oc90, Onecut1, Or10a2, OR1L6, Or1m1, Or51s1, OR51T1, Or52b2, Or52l1,
Orai3, Ostc, Otop3, Pabpc4, Palb2, Pank2, Paqr6, Pate2, Pax2, Pcbd1, Pcca, Pcolce2, Pdik1l, Peli2, Pex3, Pex7, Phex, Pi4k2b, Pigm, Pkd1l2, Pkd2l2, Pkia, Pla2r1, Plce1, Pld5,
Plp2, Poc1b, Polr2b, Ppargc1a, Ppp4r1, Ppy, Prkab1, Prrx2, Prss41, Pstpip1, Pter, Pttg1ip, Ptx4, Rab13, Rab3il1, Rai1, Rbm27, Reep4, Rfc4, Rhbdd2, Rhoc, Riok2, Rpl12, Rsu1, Rwdd3,
Sall4, Sdc4, Serp1, Sfr1, Sfswap, Sh2d4a, Sim1, Slc15a5, Slc16a8, Slc25a15, Slc25a34, Slc26a5, Slc28a2, Slc30a10, Slc33a2, Slc34a1, Slc35a3, Slc35e1, Slc39a12, Slc39a2, Slc5a8, Slc5a9, Slc9a8, Spmap2l, Ston2,
STRA13, Styxl1, Sult6b1, Syngr4, Synpo, Tas1r3, Tas2r142-ps5, TAS2R60, Tceal7, Tcl1, Teddm1a, Telo2, Tex11, Tfap4, Tifa, Tktl1, Tlr6, Tmem185b, Tmem53, Tmf1, Tmx1, Tnfsf13b, Tnip3, Tom1l1, Tomm20,
Tor1a, Tor1b, Traf4, Trim31, Trim50, Trim9, Trnt1, Trpv2, Ttpa, Ufc1, Ugt2a3, Ung, Uqcrq, Usp51, Vcl, Wdfy4, Wdpcp, Wdr25, Zbtb49, Zfp263, Zfp426, Zfp560, Znrf4, Zscan10, Zswim5
